Human papillomavirus 159 E1 protein (gene: E1)
Homo sapiens, Enrichr library Virus-Host PPI P-HIPSTer 2020

Set type: human proteins that interact, or are predicted to interact, with a virus or viral protein
Resource: http://phipster.org/

Genes (32):
APP, ESR1, GRB2, SIRT1, RBL1, VCP, YWHAZ, STAT3, UBC, YWHAH, SQSTM1, STAT1, SRC, TK1, TERF2, YWHAG, NPM1, RBL2, YWHAB, ATM, CTNNB1, TAP2, RB1, TRIM28, SUMO1,
ELAVL1, BRCA1, RAD23B, YWHAQ, YWHAE, TERF1, VCAM1
